Phenotype: abnormal response to social novelty
Species: Mus musculus
Database: Mouse Genome Informatics, Mammalian Phenotype annotations of single-gene genotypes
Description: any anomaly in the interaction of an individual with a familiar versus a novel individual of the same species; in mouse the typical behavior is for increased interaction with the novel individual
Identifier: MP:0020395
Synonyms: abnormal response to novel conspecific; abnormal social discrimination
Parent terms: is a abnormal social investigation; is a abnormal response to novelty
Child terms with annotated genes: decreased social novelty preference (5)

Genes whose perturbation gives this phenotype (46):
- Pak2 (p21 (RAC1) activated kinase 2): Pak2<Gt(OST104058)Lex>/Pak2<+> PMID:30134165
- Rab39b (RAB39B, member RAS oncogene family): Rab39b<em1Jfch>/Y PMID:32115408
- Scn1a (sodium channel, voltage-gated, type I, alpha): Scn1a<tm1Wac>/Scn1a<+> PMID:22914087
- Cul3 (cullin 3): Cul3<em1Limi>/Cul3<+> PMID:33727673
- Srpx2 (sushi-repeat-containing protein, X-linked 2): Srpx2<em1Gmsa>/Y PMID:29920554
- Arhgap32 (Rho GTPase activating protein 32): Arhgap32<tm1Taki>/Arhgap32<tm1Taki> PMID:26979507
- Slc24a3 (solute carrier family 24 (sodium/potassium/calcium exchanger), member 3): Slc24a3<em#Ebje>/Slc24a3<em#Ebje> PMID:33214341; Slc24a3<em#Ebje>/Slc24a3<+> PMID:33214341
- Wwox (WW domain-containing oxidoreductase): Wwox<em1Mald>/Wwox<em1Mald> PMID:36828035
- Arx (aristaless related homeobox): Arx<tm5Kki>/Y PMID:28602636; Arx<tm4Kki>/Y PMID:28602636
- Spock3 (sparc/osteonectin, cwcv and kazal-like domains proteoglycan 3): Spock3<Tg(lacZ)78-8Tyama>/Spock3<Tg(lacZ)78-8Tyama> PMID:25138526
- Dnajc30 (DnaJ heat shock protein family (Hsp40) member C30): Dnajc30<tm1(KOMP)Vlcg>/Dnajc30<tm1(KOMP)Vlcg> PMID:30318146
- Arid1b (AT-rich interaction domain 1B): Arid1b<em1Hzhu>/Arid1b<+> PMID:28695822
- Vrk3 (vaccinia related kinase 3): Vrk3<Gt(YTA189)Byg>/Vrk3<Gt(YTA189)Byg> PMID:28899869
- Tcf20 (transcription factor 20): Tcf20<em1Jwji>/Tcf20<+> PMID:32510763
- Dlgap4 (DLG associated protein 4): Dlgap4<Gt(XH723)Byg>/Dlgap4<Gt(XH723)Byg> PMID:30664629
- Nexmif (neurite extension and migration factor): Nexmif<tm1(KOMP)Wtsi>/Y PMID:31704787
- Cacng8 (calcium channel, voltage-dependent, gamma subunit 8): Cacng8<tm1Ran>/Cacng8<tm1Ran> PMID:34099816
- Bex3 (brain expressed X-linked 3): Bex3<em1Jjcar>/Bex3<em1Jjcar> PMID:33100228; Bex3<em2Jjcar>/Bex3<em2Jjcar> PMID:33100228
- Csmd3 (CUB and Sushi multiple domains 3): Csmd3<em1Yawa>/Csmd3<em1Yawa> PMID:35245678
- Eif4g1 (eukaryotic translation initiation factor 4, gamma 1): Eif4g1<em1Bjbl>/Eif4g1<em1Bjbl> PMID:31999954
- Ncoa7 (nuclear receptor coactivator 7): Ncoa7<em1Pelo>/Ncoa7<em1Pelo> PMID:33340069
- Camk2a (calcium/calmodulin-dependent protein kinase II alpha): Camk2a<em1Rjco>/Camk2a<+> PMID:28130356
- Mir592 (microRNA 592): Mir592<em1Jzhan>/Mir592<em1Jzhan> PMID:35365601
- Hivep2 (human immunodeficiency virus type I enhancer binding protein 2): Hivep2<tm1Sis>/Hivep2<tm1Sis> PMID:23389689
- Trappc9 (trafficking protein particle complex 9): Trappc9<em1Xyli>/Trappc9<em1Xyli> PMID:33208359
- Slc9a9 (solute carrier family 9 (sodium/hydrogen exchanger), member 9): Slc9a9<tm1.1Yzj>/Slc9a9<tm1.1Yzj> PMID:26755066
- Tafa3 (TAFA chemokine like family member 3): Tafa3<em1Hssh>/Tafa3<em1Hssh> PMID:29184127
- Klhl17 (kelch-like 17): Klhl17<em1Yph>/Klhl17<+> PMID:33256713
- Slc6a4 (solute carrier family 6 (neurotransmitter transporter, serotonin), member 4): Slc6a4<tm2.1Rbl>/Slc6a4<tm2.1Rbl> PMID:22431635
- Gabrb3 (GABRB3, gamma-aminobutyric acid type A receptor subunit beta 3): Gabrb3<tm2.1Uru>/Gabrb3<tm2.1Uru> PMID:26627235
- Nfix (nuclear factor I/X): Nfix<tm1.1Rmg>/Nfix<+> PMID:30503862
- Pianp (PILR alpha associated neural protein): Pianp<tm1d(KOMP)Wtsi>/Pianp<tm1d(KOMP)Wtsi> PMID:31511635
- Iqsec2 (IQ motif and Sec7 domain 2): Iqsec2<em1Alev>/Iqsec2<em1Alev> PMID:30842726
- Sh3rf2 (SH3 domain containing ring finger 2): Sh3rf2<tm1Zhxu>/Sh3rf2<+> PMID:30540932
- Tsc2 (TSC complex subunit 2): Tsc2<tm1Djk>/Tsc2<+> PMID:25155956
- Kptn (kaptin): Kptn<tm1a(EUCOMM)Wtsi>/Kptn<tm1a(EUCOMM)Wtsi> PMID:37437211
- Shank3 (SH3 and multiple ankyrin repeat domains 3): Shank3<tm2Cmpl>/Shank3<+> PMID:27492494; Shank3<tm2Cmpl>/Shank3<tm2Cmpl> PMID:27492494
- Trim67 (tripartite motif-containing 67): Trim67<tm1.2Slgu>/Trim67<tm1.2Slgu> PMID:29911180
- Fmr1 (fragile X messenger ribonucleoprotein 1): Fmr1<tm1.1Ics>/Fmr1<tm1.1Ics> PMID:33692361
- Cbarp (calcium channel, voltage-dependent, beta subunit associated regulatory protein): Cbarp<tm1.1Yamo>/Cbarp<tm1.1Yamo> PMID:26136667
- Src (src proto-oncogene, non-receptor tyrosine kinase): Src<inl>/Src<inl> PMID:26464974
- Cttnbp2 (cortactin binding protein 2): Cttnbp2<em1Yph>/Cttnbp2<em1Yph> PMID:32492416; Cttnbp2<em1Yph>/Cttnbp2<+> PMID:32492416; Cttnbp2<em2Yph>/Cttnbp2<+> PMID:32492416
- Scn2a (sodium channel, voltage-gated, type II, alpha): Scn2a<em1Gsp>/Scn2a<+> PMID:34156984
- Pogz (pogo transposable element with ZNF domain): Pogz<em1Tnkw>/Pogz<+> PMID:32103003
- Arhgef10 (Rho guanine nucleotide exchange factor 10): Arhgef10<tm1.1Ssfg>/Arhgef10<tm1.1Ssfg> PMID:29456827
- Mir501 (microRNA 501): Mir501<tm1Rchen>/Y PMID:35984881

Further genes annotated to more specific terms (5):
- Gigyf1 (GRB10 interacting GYF protein 1)
- Supt16 (SPT16, facilitates chromatin remodeling subunit)
- Frrs1l (ferric-chelate reductase 1 like)
- Taok1 (TAO kinase 1)
- Miga2 (mitoguardin 2)
